# GO0048488 synaptic vesicle endocytosis

Organism: Mus musculus
Source: miEAA, miRWalk GO mature

microRNAs (9):
mmu-miR-297a-5p, mmu-miR-149-5p, mmu-miR-324-3p, mmu-miR-340-5p, mmu-miR-26a-5p, mmu-miR-541-5p, mmu-miR-15a-5p, mmu-miR-425-5p, mmu-let-7b-5p
